Transcription factor: BRF2 (BRF2 general transcription factor IIIB subunit)
Species: Homo sapiens
Database: ChEA3 tissue library, cervix
Content: genes co-expressed with the factor in samples of this tissue

Co-expressed genes (300):
CHRNG, ZNF79, WDR38, BTBD18, NUP210L, CSTF2T, SEBOX, SH2D2A, TMOD4, ZNF408, ZNF530, CYREN, HMBS, RP13-488H8.1, MYL6BP1, STK16, RP11-744K17.8, NOP16, H4C15, PTGDR2, RP11-745A24.1, CTC-571O20.1, AC012314.19, RP11-98D18.7, DOC2GP,
SMG8, RP11-5P18.1, AC073072.1, AC073063.10, KCNJ18, SPATA2, PABPC1P1, RP13-122B23.9, RPL29P2, SURF1, RPL7AP65, NKIRAS2, SYS1, TUBB1, TCTA, HASPIN, SSR4P1, RP11-779O18.2, POP4, CIMAP1A, RP11-697E2.6, RP11-1017G21.3, ST7L, ZNF263, THRSP,
DPRXP1, MTND1P9, RAB41, LNP1, MED26, RBM4, ISG20L2, ZKSCAN5, ZNF689, DNM1P38, ELOCP28, NENFP1, ARPC5L, RPL29P14, LINC03040, KCNJ12, TIGD6, RPL7P30, LL0XNC01-138C3.2, AP000662.9, PEX12, ZMYND19P1, RP11-22C8.1, RP11-479I16.2, RP11-260A9.1,
CRIPTOP7, MCTS2, AC019206.1, ZSCAN25, SPEF1, PRR3, RP11-63K6.1, FTLP8, CYCSP2, RPS20P21, RHOQP1, DDX28, GPANK1, ZBED8L, H2BC16P, RP11-430L17.1, RP3-522J7.5, CLDN19, DNAJC30, CTC-308K20.4, TMPOP2, RP11-200A13.3, RP11-1109M24.12, TLCD1, H4C7,
FOXC2, PRKCZ, TEX22, GARIN5B, AC109631.1, FAM86B3P, MOCS3, RPL31P47, H2BC20P, SLC25A44, NAA11, MARCHF10, OR8B9P, RP11-779O18.4, RP11-760D2.12, RBM15B, ATP6V0A4, COX19, SENP3-EIF4A1, BEST4, RP11-478H13.4, ICE2P1, HIGD1AP13, ZNF576, CAND2,
RP11-408I18.9, TSSK6, AP001187.11, NIFKP9, RP11-434D2.9, RP11-203M5.6, CATSPERH, ALG1L13P, AC242988.1, PARP8, ZNF304, RP11-863K10.4, TGIF1, CTD-2301A4.1, RP1-128O3.5, RP11-505K9.3, IL11, ZNF394, ADAM24P, H1-12P, TMCO2, CH17-38B12.4, CRIPTOP2, PCDHGA1, PCP2,
FOXL1, TP53TG5, COMMD5, EIF1AD, MAGEA2B, IFITM9P, TMEM95, ABLIM2, CREB3L4, JMJD6, RP11-548K12.4, RPL27A, MRPL21, DCPS, CTD-2623H2.7, CEBPE, GNB3, TCIM, MYRF, DQX1, RPL3L, ABCA17P, TPI1P2, RP11-757C15.4, RPL23AP30,
TMEM190, CTC-370J7.1, MRPS10P1, TTLL9, RP11-333E13.2, RP11-466G12.3, RP11-574K11.27, ASTL, AC011380.8, ELP6, AL365181.1, HARS1, MAIP1, RP11-548K12.6, RP11-667M19.4, MRPL53P1, TTLL13, BIRC7, NTRK1, ATPAF2, MED9, GCC1, CES1P2, LARP1P1, SLA2,
ANKRD53, TOB2P1, AC138744.2, C10orf55, RNF167, MLLT11, RPL31P60, SLC35A4, MXD3, POLR3D, MTND5P28, SNAPIN, TIMM10B, GPATCH3, RP11-305E17.4, RPS26P43, RP11-480D4.4, AC107081.1, B3GALT4, PDE12, PIGZ, BEST1, ZNF668, TAF7, SPINK4,
AC005786.3, ZNF319, RP11-314N13.10, TTC21A, ZNF416, TARS2, CTD-2320J21.1, TMEM11, ABHD14A-ACY1, RP11-299J3.6, SBDSP1, SLC2A3P4, SLC10A1, AC004980.7, ARFIP2, RP11-79P5.10, AC018867.1, RP11-71H17.1, METTL23, RP11-680G24.4, ING1, PHF19, CH17-53B9.4, AC010522.1, MRTO4,
PLAGL2, PEX10, DNM1P34, LEKR1, SCARA5, DYNAP, SUPT4H1P1, RPS15AP11, DBIL5P, NIT1, RP11-474L11.5, LAMTOR1, RPS2P6, ZFAND2B, CDCA5, RP11-244E17.1, VPS33B, BAG1, EPB42, ARC, GPR61, GARIN4, AAR2, RP11-864I4.1, ZC3H12A,
DNAJB12, OR7E18P, GDF9, PPIHP1, TULP1, ARMC7, CT83, AC090958.1, CTC-308K20.3, C12orf57, PRKAG1, ATP4A, VIPAS39, UFSP1, TSSK4, H4C10P, RP11-539E17.3, TMEM145, VPS25, EIF3F, CDKN2AIP, ZNF622, GABPB1, HNRNPA0, RPL31P52
